MAST1 (microtubule associated serine/threonine kinase 1)
Homo sapiens, KEA3, HIPPIE library

Content: binding partners from HIPPIE

Interacting proteins (47):
FBXL12, AP1M2, FBXW4, CYP2C8, HNRNPA1, CYP2C9, PSEN2, SNTB2, LOXL4, LONP1, PTEN, IFIT5, RAB3A, PAXIP1, FLNC, EXOC6, RAD23A, NOS3, HNRNPM, EXOSC1, HNRNPL, IFIT3, RAB3D, PLEKHH1, APP,
EGFR, A2M, YWHAH, RPP30, GCDH, BLMH, RNF123, APOE, ECSIT, RNLS, HSPA5, SNTA1, YWHAZ, YWHAB, CDK5, OGA, STAMBPL1, RNF32, ELAVL3, PRAM1, DNAJB1, PRDX2
